OR2C1 (Homo sapiens): relations recorded in curated interaction databases

OR2C1 interacts with ABCE1 (BioGRID) [PMID 25659154]; ANP32A (BioGRID) [PMID 24981860]; BASP1 (BioGRID) [PMID 24981860]; CALM1 (BioGRID) [PMID 24981860]; CALM2 (BioGRID) [PMID 24981860]; CALM3 (BioGRID) [PMID 24981860]; CALML5 (BioGRID) [PMID 24981860]; CASP9 (BioGRID) [PMID 31980649]; EIF6 (BioGRID) [PMID 24981860]; EP300 (BioGRID) [PMID 30110629]; EZH2 (BioGRID) [PMID 33961781]; HMGA1 (BioGRID) [PMID 24981860]; HMGB1 (BioGRID) [PMID 28514442, 33961781]; HSCB (BioGRID) [PMID 28380382]; LARP7 (BioGRID) [PMID 29845934]; MED28 (BioGRID) [PMID 33961781]; METTL14 (BioGRID) [PMID 29507755]; NEDD4 (BioGRID) [PMID 24981860]; NLRP7 (BioGRID) [PMID 33838681]; PARK7 (BioGRID) [PMID 24981860]; PDIA4 (BioGRID) [PMID 24981860]; PEBP1 (BioGRID) [PMID 24981860]; PER2 (BioGRID) [PMID 35122331]; PGAM1 (BioGRID) [PMID 24981860]; PIAS1 (BioGRID) [PMID 34537242].
OR2C1 interacts with PTMS (BioGRID) [PMID 24981860]; RAC1 (BioGRID) [PMID 31980649]; RALBP1 (BioGRID) [PMID 31980649]; REG3G (BioGRID) [PMID 33961781]; RPTOR (BioGRID) [PMID 25940091]; RSAD2 (BioGRID) [PMID 33961781]; SDF2L1 (BioGRID) [PMID 33961781]; SH3GL3 (BioGRID) [PMID 31980649]; STMN1 (BioGRID) [PMID 24981860]; SUMO2 (BioGRID) [PMID 24981860]; TCL1B (BioGRID) [PMID 33961781]; TKT (BioGRID) [PMID 24981860]; TRIM67 (BioGRID) [PMID 36215168].